Disease: double outlet right ventricle
Species: Homo sapiens
Database: Alliance of Genome Resources disease annotations
Description: Incomplete transposition of the great vessels in which both the AORTA and the PULMONARY ARTERY arise from the RIGHT VENTRICLE. The only outlet of the LEFT VENTRICLE is a large ventricular septal defect (VENTRICULAR SEPTAL DEFECTS or VSD). The various subtypes are classified by the location of the septal defect, such as subaortic, subpulmonary, or noncommitted.
Identifier: DOID:6406
Synonyms: dextrotransposition of aorta; Double Outlet Right Ventricle, Noncommitted VSD; Double Outlet Right Ventricle, Subaortic VSD; Double Outlet Right Ventricle, Subpulmonary VSD; double outlet right ventricle with subpulmonary ventricular septal defect; Taussig Bing Anomaly
Parent terms: is a dextro-looped transposition of the great arteries; is a ventricular septal defect
Evidence codes: IAGP association of genotype and phenotype; IEA electronic annotation

Associated genes (4):
- CFC1 (cryptic, EGF-CFC family member 1): implicated via orthology, IEA based on Cfc1 (Mmu)
- CFC1B (cryptic, EGF-CFC family member 1B): implicated via orthology, IEA based on Cfc1 (Mmu)
- ECE1 (endothelin converting enzyme 1): implicated via orthology, IEA based on Ece1 (Mmu)
- ISL1 (ISL LIM homeobox 1): implicated, IAGP PMID:31484864
